# WAY-214950

Organism: Homo sapiens
Source: Probes & Drugs

Targets (4):
- NR1I2 (nuclear receptor subfamily 1 group I member 2): biochemical pActivity 5.67
- NR3C1 (nuclear receptor subfamily 3 group C member 1): biochemical pActivity 5.14
- NR1H2 (nuclear receptor subfamily 1 group H member 2): biochemical pActivity 7.48; cellular pActivity 5.38
- NR1H3 (nuclear receptor subfamily 1 group H member 3): biochemical pActivity 6.61; cellular pActivity 5.21
